Hoxa13 (homeobox A13) (part 2 of 4)
Mus musculus, UniBind robust binding sites

Method: ChIP-seq peaks with a well-placed motif match, within 1000 bases of a transcription start site; from most of the collection's experiments

Genes with a site, most supported first, continued:
Or4c104 Or4c11b Or4c15 Or4c109 Or4c114 Or4c115 Or4c117 Or4c120 Or4c1 Or4a2 Or4a69 Or4a72 Or4a78 Or4a80 Or4a81 Or4c12b Or4c12 Or4c3 Phf21a 2810002D19Rik Gm13874 Tcp11l1 BB218582 Gm13902 Gm23749
Ccdc34os Bbox1 Fibin Gm13941 Or4k39 Or4g7 Gm13922 Or4k51 Or4f60 Slc12a6 Ryr3 ENSMUSG00000085222 Gm28492 ENSMUSG00000087910 Oip5os1 Mapkbp1 Mfap1b ENSMUSG00000081219 Sema6d Shc4 Dtwd1 ENSMUSG00000093203 Gm14011 ENSMUSG00000087585 ENSMUSG00000085071
Gm17374 Calr-ps Snrpb2 ENSMUSG00000089316 Cst9 Nanp Rad21l Gm14158 Defb29 ENSMUSG00000084935 Bpifb9a Gm14215 Gm14216 Cpne1 Gm28036 ENSMUSG00000093040 9130015L21Rik Chd6 Gm14254 Pkig Stk4 Ncoa5 Zfp334 Cse1l Gm14250
Gm14266 Edn3 Tpd52l2 ENSMUSG00000104233 Zfhx4 Pkia ENSMUSG00000103399 Gm38007 Gm37308 Impa1 Gm37244 Gm10745 ENSMUSG00000104177 Ralyl Gm8957 Ca1 A930001A20Rik Sirpd Gm30341 Gm37979 Gm37537 Gm37965 ENSMUSG00000085702 Mynn Gm37123
Gm43668 ENSMUSG00000092242 Dcun1d1 Gm42208 Il21 Gm43822 Gm42786 Mfsd8 Gm2011 Gm38274 Gm9723 Gm23337 Pcdh18 Gm37854 Gm37203 Gm5103 ENSMUSG00000104075 Gm38132 Foxo1 ENSMUSG00000065926 Gm21958 Spart Gm25132 Gm42608 Gm22784
Gm43098 Gm6394 ENSMUSG00000088570 Erich6 Gm9696 Mbnl1 Rap2b Gm37696 Slc33a1 Ptx3 Shox2 Schip1 Gm37558 ENSMUSG00000103815 Sis Gm37056 Gm20754 Gm8684 4921511C10Rik Tmem144 Gm22531 Tdo2 Gm43348 ENSMUSG00000104043 Fhip1a
Gm23025 Gm25167 Pmf1 ENSMUSG00000084433 Gm22642 ENSMUSG00000105919 Lce1g Rptn Gm37857 Gm43774 Gm43768 Polr3gl Rnf115 Polr3c ENSMUSG00000081183 ENSMUSG00000080832 Gm42538 Mab21l3 Tshb ENSMUSG00000054379 Gm42699 Gm42701 Gm43848 AI504432 ENSMUSG00000106426
Gm43097 Gm43404 Gm42905 Gm25519 Gm43853 Amy1 Rnpc3 Olfm3 Gm29151 Gm42457 Slc35a3 Gm43542 Gm19243 Gm43300 Alg14 ENSMUSG00000105597 Gm42994 Gm42824 Gm9379 ENSMUSG00000105233 Gm42514 Gm43751 Gm43211 Gm43351 Gm42449
Gstcd ENSMUSG00000105595 ENSMUSG00000106130 Nfkb1 Gm43428 Gm43356 Gm567 Mttp Trmt10a ENSMUSG00000086123 Gm2451 Gm43826 Gm33651 Gm43616 Gm43447 Clca3a2 ENSMUSG00000085773 ENSMUSG00000105619 ENSMUSG00000105959 Rpf1 ENSMUSG00000103334 Gm40176 ENSMUSG00000106515 Gm43473 Dnajb4
Nexn Gm42967 Rpl29-ps1 Asb17 Gm42886 Gm43528 ENSMUSG00000086708 Gm43487 Sdcbp 8430436N08Rik Plekhf2 Fsbp ENSMUSG00000086103 1700123M08Rik Tmem67 Rbm12b2 Triqk Gm11838 Lrrc69 Gm11862 Gm11860 ENSMUSG00000086071 Gm11881 ENSMUSG00000089323 Gm11890
Gm28448 Gm24042 ENSMUSG00000076977 ENSMUSG00000081985 Gm11913 Gm11925 Pnrc1 Gm11935 ENSMUSG00000082649 Cfap206 Lingo2 Gm22732 Gm23607 Gm26087 Mir3094 Stra6l Tgfbr1 Gm12435 Msantd3 Cavin4 Gm12436 C630028M04Rik Or13d1 Nipsnap3a Gm12484
Gm25687 Gm12530 D630039A03Rik Or2k2 Ecpas ENSMUSG00000081053 Gm12910 Gm11234 Gm11251 Dmac1 Gm12914 ENSMUSG00000092661 Gm11266 Ccdc171 Gm26968 Gm12421 Mllt3 Gm12631 Ifna9 Ifna12 ENSMUSG00000081784 Ifna16 Gm49891 ENSMUSG00000082622 Gm12638
ENSMUSG00000082325 ENSMUSG00000095856 Gm12655 Eqtn Cyp2j13 Cyp2j7-ps3 L1td1 Gm37556 Gm12682 Ube2uos Gm12795 Gm23138 Gm22345 Btf3l4 ENSMUSG00000082771 Elavl4 Gm12804 ENSMUSG00000084536 Uqcrh ENSMUSG00000081459 ENSMUSG00000094405 1700012C08Rik Rnf220 ENSMUSG00000083446 Nfyc
Ppie ENSMUSG00000089588 Gm12933 Ptp4a2 ENSMUSG00000093793 ENSMUSG00000084105 Paqr7 Stpg1 Nipal3 1700037C06Rik Gm13001 Cdc42 Pramel12 ENSMUSG00000096440 Rere Acot7 Prdm16 Prdm16os Gatad1 Cldn12 Steap2 Gm43841 Abcb1a Crot Gm37153
Gm29066 ENSMUSG00000104577 ENSMUSG00000062038 Sema3a Gm42675 Gm42447 Gm42445 Gm26954 Cdhr17 ENSMUSG00000087768 Psmc2 Dnajc2 Srpk2 Tomm7 Crygn Gm42585 Speer4a1 ENSMUSG00000093875 Gm43386 Zfp512 Slc4a1ap Supt7l ENSMUSG00000088514 Gm43312 Gm43313
Gm15613 Slc2a9 Zfp518b Gm23022 ENSMUSG00000087290 Gm42555 Prom1 ENSMUSG00000072962 Gm43200 Gm42536 Gm42537 Gm43829 Gm43318 Gm43047 Kcnip4 ENSMUSG00000105771 Gm43014 Ppargc1a Gm10440 Gm43705 Gm3283 Gm42481 Gm42484 Gm42483 Gm42486
Gm43395 Gm23708 Pgcka1 Gm31363 Tlr6 Klhl5 Gm43290 Gm42726 Gm24399 Rbm47 1700126H18Rik Phox2b Atp8a1 Gm43842 Gm26044 Gm43815 Gm42732 Lnx1 ENSMUSG00000085657 Gm19583 Srd5a3 ENSMUSG00000088422 Epha5 Cenpc1 Tmprss11d
Ythdc1 Gm53044 Ugt2b38 Csn3 Gm11115 Areg U90926 Cxcl10 Paqr3 ENSMUSG00000090146 Plac8 Gm43510 Mapk10 Mepe Gm26692 ENSMUSG00000105421 Gtpbp6 Gm15988 Gm43118 Gm42864 ENSMUSG00000086302 Fbxw8 ENSMUSG00000085708 ENSMUSG00000086847 Gm43068
ENSMUSG00000118628 Gm15842 Gm43301 4933438B17Rik Zfp11 Gm43188 Gm38373 Prkrip1 Epo Gnb2 ENSMUSG00000092916 Gm43702 Tnrc18 ENSMUSG00000075569 Polr1d Katnal1 Gm44221 Gngt1 Gm26696 Gm26828 Asb4 1700019G24Rik Gm20619 Gm20617 Sem1
Umad1 Gm45062 ENSMUSG00000089890 Thsd7a Smim30 1110019D14Rik Gm44411 Foxp2 Gm36503 Tfec ENSMUSG00000098791 ENSMUSG00000084650 Gm23960 ENSMUSG00000106855 ENSMUSG00000096079 Hyal4 Gm42548 Gm43154 Gm13852 Akr1b8 Agbl3 Gm13862 Gm23273 Trim24 Tbxas1
Gm37673 Agk Mgam ENSMUSG00000076479 Try4 Try5 Gm37841 2010310C07Rik Tcaf1 ENSMUSG00000107986 Or2f1b Or2a7 Gm44213 Gm43871 Zfp282 Gm6559 ENSMUSG00000098749 Hoxa3 Gm28308 ENSMUSG00000098683 ENSMUSG00000099270 ENSMUSG00000089209 Vmn1r8 Vmn1r12 Vmn1r15
Gm25726 ENSMUSG00000107678 Vmn1r27 Vmn1r30 Gm19237 Gm5001 Gm19131 Grid2 ENSMUSG00000108242 Vmn1r32 Vmn1r34 Gm6794 Vmn1r38 Gng12 ENSMUSG00000053442 ENSMUSG00000106187 Igkv1-99 Gm42542 Igkv4-51 Kdm3a ENSMUSG00000080824 Gm22283 ENSMUSG00000108073 ENSMUSG00000094980 Lrrtm4
Gm44230 ENSMUSG00000108264 Gm20383 Mrpl53 ENSMUSG00000087578 Gm43890 Gm25054 Gm43920 ENSMUSG00000093162 Gm44430 4933427D06Rik Vmn1r43 V1ra8 Prickle2 A730049H05Rik Eogt ENSMUSG00000065017 Gm32308 Prok2 Gm26748 ENSMUSG00000087946 Gm44044 Gm44108 ENSMUSG00000097834 Sumf1
ENSMUSG00000107458 Gm17055 Gm23244 Gm43935 Gm44167 ENSMUSG00000089134 Tmem40 ENSMUSG00000082474 ENSMUSG00000107434 Csgalnact2 Cacna1c Wnk1 Mug5 Mug3-ps Phc1 Clec4b2 Gm22763 Cd9 Gm24947 Gm29009 ENSMUSG00000081113 ENSMUSG00000107800 Olr1 Klra17 Klra1
Gm21940 Tas2r106 Tas2r123 ENSMUSG00000107771 Gm44274 4922502N22Rik Rergl ENSMUSG00000108229 Iapp Gm7457 Gm44068 ENSMUSG00000087277 Gm44428 Lmntd1 Tuba3b Stk38l Bmal2 Gm22578 Gm23462 Resf1 ENSMUSG00000108505 Zfp524 Gm44973 ENSMUSG00000109495 Zfp28
ENSMUSG00000109488 Vmn2r51 Gm20679 Vmn1r66 Gm18781 Vmn1r73 Gm18597 Vmn1r-ps65 Vmn1r82 Vmn1r83 Vmn1r84 Vmn2r-ps53 ENSMUSG00000109724 Vmn1r85 Vmn1r89 Obox7 Dhx34 Ceacam-ps1 Gm32772 Vmn1r183 Zfp108 Cic Dmac2 Cyp2s1 Gm46015
Vmn1r184 Vmn1r185 ENSMUSG00000109143 Samd4b Pak4 Scgb2b23-ps ENSMUSG00000085312 Gpi1 Gm12766 Gm45096 Topbp1-ps2 AW146154 Gm20449 ENSMUSG00000092538 Zfp175 Zfp719 Klk1b27 Scaf1 Snord35a Otog ENSMUSG00000110416 Gm18353 Gm45001 Gm44682 Gm44896
Gm44853 Gm18453 Gm9373 Gm44559 Snhg14 Snord107 Gm18908 Nsmce3 ENSMUSG00000108445 ENSMUSG00000097981 ENSMUSG00000108828 Gm38584 Gm44946 Gm44813 Gm34783 4930533N22Rik Gm44695 ENSMUSG00000077059 Gm44951 Gm44724 ENSMUSG00000109290 Mesd Zfand6 2610206C17Rik Or5ae2
Gm18560 Vmn2r-ps66 Vmn2r-ps68 Gm20414 ENSMUSG00000092431 Vmn2r-ps77 Vmn2r74 Vmn2r75 Vmn2r-ps85 Or14a260 Or14c43 Vmn2r78 Crebzf ENSMUSG00000108826 Gm26981 Gm44947 ENSMUSG00000065875 Mir708 Rsf1os1 Gm34821 Coa4 Or51a6 Or51f1e Or56b2j Or52x1
Or56b34 Or56b35 Trim3 Or2ag15 Or2ag2 Or2d3b Or10a5 Or10a4 Olfml1 Or5p50 Or5p56 Or10ab4 Or5p65-ps1 Or5p72 Or5p76 Or10ab5 Or10a3m Ipo7 Usp47 Pth Far1os Gm45025 Eef2k Tnrc6a Atxn2l
ENSMUSG00000064429 Gm44624 Gm35147 Fam53b Gm45671 Uros Bccip Ebf3 ENSMUSG00000109875 Igf2 Tspan32os Gm38065 Clec4g Shcbp1 Rpl21-ps14 Gm39127 Gm44802 Gm44789 ENSMUSG00000109582 ENSMUSG00000107531 Cfap97d2 Gm25665 Defb11 Gm36879 Nek3
Mrps31 Gpat4 Gins4 Mir8108 Gm45237 Gm50479 ENSMUSG00000110417 Gm31784 ENSMUSG00000110351 Tti2 Snord13 Gm19096 ENSMUSG00000084524 Gm3985 Smim18 Dctn6 Leprotl1 Dlc1 ENSMUSG00000077445 ENSMUSG00000106007 Gm6329 Sorbs2 Lrp2bp Cfap97 Stox2
ENSMUSG00000110624 Gm45830 Gm45577 4930555F03Rik Gm2516 ENSMUSG00000110047 ENSMUSG00000110318 ENSMUSG00000109697 Hdnr Gm45360 Gm45359 ENSMUSG00000083905 Gm24274 Csgalnact1 Lpl Zfp964 Zfp882 ENSMUSG00000098378 Gm45907 Gm7069 Lsm6 Mmaa ENSMUSG00000097174 Otud4 ENSMUSG00000110478
Adgrl1 Gm27207 ENSMUSG00000098086 Cyld Sall1 ENSMUSG00000064758 Gm35963 Gm45662 Gm45428 Gm45292 Gm45727 Gm45853 4933406B17Rik Gm45703 Gm5131 ENSMUSG00000110497 Vps4a Gm16208 Psmd7 Mir3108 Gm25321 Cog4 ENSMUSG00000092086 Gm23677 Sdr42e1
Gm10999 Aasdhppt Dync2h1 Mmp12 Mmp27 Gm19324 ENSMUSG00000096815 Gm47035 ENSMUSG00000098228 ENSMUSG00000095068 Gm47105 Fam76b Gm48142 Or7g16 Or7g29 Or7g30 Or7g33 Or7g35 Or7e165 Or7e169 Or7d10 Or7e174 Zfp560 ENSMUSG00000110910 Dnm2
Ecsit Opcml ENSMUSG00000085638 Zbtb44 Gm18820 Gm47536 Gm27164 Gm27161 Gm5916 Gm3434 Pate14 Slc37a2 Gm48081 Or8b12c Gm17798 Or8b1d Gm47449 Or8b55 Or8b56 Or8d2 Or8g21 Or8g27 Or8g28 Or8ab2-ps1 Or8g52
Or8g50 Or8g37 Or8b57 Or4d5 ENSMUSG00000111133 Gm20444 Drc12 Cep164 Bud13 Alg9 Btg4 Gm6980 Mir130c Idh3a Scaper ENSMUSG00000110957 Gm36940 Gm5121 ENSMUSG00000087239 Gm7653 Gm16759 Rpl4 Gm22455 Gm22571 ENSMUSG00000095868
Dis3l Snx1 Gm28379 Gm28195 Foxb1 Polr2m Gm37879 Gm27152 ENSMUSG00000077821 Gm37983 Gm27231 Gm36948 Gm37105 Gm7265 Gm36936 Prtg Wdr72 Arpp19 Gnb5 Mapk6 Scg3 ENSMUSG00000093025 Hmgcll1 Gm26903 Gm26377
Gm46138 Gm47499 Gm47501 Gm10635 Gm39384 Gm26146 Gm48831 Dop1a Zfp949 Gm2497 Gm29605 Plscr2 ENSMUSG00000099359 ENSMUSG00000110827 Gm28164 ENSMUSG00000101365 ENSMUSG00000046995 Gm28586 Stag1 ENSMUSG00000103026 Ryk Gm47427 Srprb Dnajc13 ENSMUSG00000118396
Mon1a Gm43732 Gm42433 Gm42638 ENSMUSG00000110876 Clasp2 ENSMUSG00000084515 Sec22c Gm47122 Gm47171 Gm47183 H2ap ENSMUSG00000093014 Cdk16 Uxt A230072C01Rik Klhl13 Steep1 Tenm1 ENSMUSG00000084158 Zfp280c Enox2 Or1aa2 Ct55 Snord61
ENSMUSG00000094896 ENSMUSG00000080555 Cdr1os Rab39b Gm25421 Gm16458 ENSMUSG00000083444 Gm6982 Heph Ercc6l Cysltr1 Gm5127 ENSMUSG00000064574 Gm26108 Cylc1 2010106E10Rik Mir361 Gm7416 Gm381 Sytl4 Gm15077 ENSMUSG00000106151 Mir764 Itih6 Gm15149
Huwe1 Scml1 ENSMUSG00000082598 Gm15245 ENSMUSG00000102693 Xkr4 Gm7357 Mrpl15 Tcea1 Gm16041 Atp6v1h ENSMUSG00000093015 Gm37225 Pcmtd1 ENSMUSG00000103498 Gm16284 Gm37629 Gm18299 Rrs1 Snhg6 ENSMUSG00000083422 ENSMUSG00000094979 ENSMUSG00000088585 Slco5a1 Prdm14
ENSMUSG00000099183 Gm38380 Xkr9 ENSMUSG00000089358 Gm37444 ENSMUSG00000054493 Gm28669 ENSMUSG00000101652 Gm7634 Gm28095 Eloc D030040B21Rik Tmem70 Ly96 ENSMUSG00000104133 Defb18 Gm5252 ENSMUSG00000100720 Tfap2b Pkhd1 Gm4956 Gm38243 Mir30c-2 Gm27028 Gm29107
Ogfrl1 Gm7784 Sdhaf4 ENSMUSG00000102495 Fam135a Gm26418 Gm37011 ENSMUSG00000103563 ENSMUSG00000103004 Adgrb3 ENSMUSG00000100310 Gm5525 Gm37522 Phf3 Lgsn Gm23792 Gm3052 Gm37224 Gm37845 Fam168b Kansl3 ENSMUSG00000077939 Fam178b Tmem131 Gm37062
ENSMUSG00000085391 Gm16152 ENSMUSG00000103531 Lonrf2 Gm6621 Cnot11 Gm15832 Rfx8 ENSMUSG00000102985 Il1rl1 Il18rap Gm37623 ENSMUSG00000101299 Gm28140 Pou3f3 ENSMUSG00000060424 Gm20646 Mrps9 Gm29610 Nck2 ENSMUSG00000095757 Tpp2 Tex30 Poglut2 Bivm
ENSMUSG00000089703 Gm38110 ENSMUSG00000100218 ENSMUSG00000095121 Gm18303 ENSMUSG00000090682 Gm28151 Mir6350 Gm8337 ENSMUSG00000101721 Gm8357 C230029F24Rik ENSMUSG00000092906 Gm28320 Myo1b Gm28177 Gm3940 Gm28178 Gm37242 Akap19 Gm28777 Gm24251 Gm17971 ENSMUSG00000101129 Aox4
Orc2 Ndufb3 Hycc2 Cflar Gm55816 Gm37737 Sumo1 Gm26293 Bmpr2 Wdr12 Carf ENSMUSG00000081562 ENSMUSG00000088973 ENSMUSG00000086795 ENSMUSG00000102549 Gm11587 Gm11588 Gm36943 Pard3b Gm38278 Gm38075 ENSMUSG00000085842 Nrp2 ENSMUSG00000077884 Platr12
Gm12748 ENSMUSG00000086836 ENSMUSG00000086721 Plekhm3 Crygc Crygb D630023F18Rik Idh1 Pikfyve Gm24729 ENSMUSG00000073656 Gm25411 Gm37570 Gm37755 Kansl1l Myl1 Gm37957 Gm29114 Ikzf2 Gm23879 Gm38272 Vwc2l Fn1 Apol7d ENSMUSG00000101764
Gm8885 ENSMUSG00000094050 Smarcal1 6030407O03Rik Catip Gm29068 Gm28387 Rnf228 Sgpp2 Acsl3 Utp14b Kcne4 Gm24160 Wdfy1 ENSMUSG00000104497 Gm28058 Gm38339 Gm29125 Gm38062 ENSMUSG00000102721 Nyap2 Gm7516 ENSMUSG00000104493 Gm28942 Gm29518
Gm37517 Pid1 Slc16a14 Spata3 Htr2b Gm21972 Gm37485 Gm37541 Gm37447 ENSMUSG00000095281 Gigyf2 ENSMUSG00000089613 Gm6153 Gm38365 Usp40 Hjurp Trpm8 Spp2 Gm4753 1700067G17Rik Sh3bp4 ENSMUSG00000101662 Cops8 ENSMUSG00000101705 Or9s23
ENSMUSG00000097001 Ano7 Septin2 Hdlbp Sept2 Farp2 Gm22089 Neu4 Gm26078 Slco6b1 ENSMUSG00000101348 Pam B230216N24Rik Gm29462 Psmb6-ps2 Gm29141 Cdh20 ENSMUSG00000084704 Pign Serpinb5 Serpinb3a ENSMUSG00000080729 Gm15390 Serpinb3c Serpinb3b
Gm18448 Gm17847 Gm22159 Gm6693 Gm38255 Cdh19 Gm6028 ENSMUSG00000101220 Gm17777 Gm29104 Clasp1 Tfcp2l1 Gm37745 ENSMUSG00000090277 Steap3 ENSMUSG00000101386 Insig2 Ddx18 Gm28590 Gm37066 Gm38073 Slc35f5 Lypd1 Nckap5 R3hdm1
Ubxn4 Cxcr4 Gm36951 ENSMUSG00000094122 Cd55 ENSMUSG00000085526 Pigr Dyrk3 Nucks1 Mir135b Nuak2 Gm38308 Ppp1r15b ENSMUSG00000103166 Ube2t Lmod1 Gm37014 ENSMUSG00000097113 Gm37099 Gm4258 ENSMUSG00000104118 Gm26979 Gm37534 Nek7 Gm43544
Gm37655 Gm37718 Crb1 ENSMUSG00000095238 Gm37142 Gm7266 Rgs21 ENSMUSG00000101661 Gm22966 Gm4034 Gm5703 Gm37630 ENSMUSG00000084532 Rbm3-ps Pdc Gm20631 Gm29188 ENSMUSG00000096851 Gm37671 ENSMUSG00000097426 ENSMUSG00000088498 Ivns1abp ENSMUSG00000100954 ENSMUSG00000100551 Edem3
Rgl1 Ncf2 Dhx9 Rnasel C230024C17Rik Glul Mir8114 Gm37622 ENSMUSG00000093286 Tor1aip1 Tdrd5 ENSMUSG00000103705 Ralgps2 Gm37578 Sec16b Astn1 Gm37367 ENSMUSG00000103289 Gm24719 Cacybp 4933417C20Rik ENSMUSG00000103522 Gm37212 ENSMUSG00000103432 Gm24988
Gm37653 Zbtb37 Gas5 Gm37638 Fmo1 Gm37644 Mettl18 Firrm Gm24637 Gm37860 ENSMUSG00000087886 Gm37073 ENSMUSG00000102363 Gm37923 Tmco1 Mgst3 Pbx1 Mir6348 Gm36980 Rgs4 Ddr2 Spata46 Ppox Gm25151 Gm37154
Alyref2 ENSMUSG00000094668 Gm37010 Slamf6 Gm37065 Vangl2 Ncstn Copa Dusp23 Gm24817 Or10j3 Gm38050 Ifi205 Or10z1 Kmo Gm37916 Gm38053 Gm38328 Zbtb18 Gm26801 ENSMUSG00000102432 Adss2 Gm37313 ENSMUSG00000095731 Cox20
Gm38300 Kif26b Kif28 Cdc42bpa Gm38169 Itpkb ENSMUSG00000055676 Sde2 Nvl Cnih4 Gm37258 Enah ENSMUSG00000103451 Gm37712 ENSMUSG00000104419 Mark1 Rab3gap2 2010103J01Rik Eprs1 ENSMUSG00000097261 Gm52958 Gm37272 Gm37491 Gm37849 Gpatch2
Gm37896 Esrrg Gm25269 Kctd3 ENSMUSG00000104507 Gm30932 Gm37688 ENSMUSG00000095504 A730013G03Rik Sertad4 Gm37103 Hsd11b1 Gm37691 Camk1g Mir205 ENSMUSG00000084631 Gm32250 Fbxo5 ENSMUSG00000112179 Gm15536 ENSMUSG00000087350 Nup43 Ust Gm24374 Sash1
Gm48743 Gm48753 Gm48698 ENSMUSG00000080519 Gm48721 Utrn Sf3b5 Phactr2 Fuca2 Pex3 Gm7198 Gm18557 Gm47729 Gm47760 Cited2 Nhsl1 Bclaf1 ENSMUSG00000069713 Gm17230 Rps2-ps3 ENSMUSG00000111227 Gm33728 4930455C13Rik ENSMUSG00000044268 Raet1e
H60b Tbpl1 LOC139637970 Gm15136 Taar9 Enpp1 Arg1 ENSMUSG00000112758 Gm19801 Gm47930 ENSMUSG00000088978 ENSMUSG00000098898 ENSMUSG00000112797 Gm8709 ENSMUSG00000112804 Gm17917 ENSMUSG00000112620 Themis Gm47834 9330159F19Rik Gm48159 Gm4780 Gm48233 ENSMUSG00000110960 Rnf217
Gm18704 Nkain2 Gm47700 Trdn ENSMUSG00000112707 Gm48018 Gm47445 Hdac2 ENSMUSG00000110799 ENSMUSG00000097742 Gm48172 ENSMUSG00000111877 ENSMUSG00000085799 Rev3l Traf3ip2os1 Gm16210 Slc60a2a Amd1 Cdk19 Gm48057 ENSMUSG00000111576 Gm32411 Smpd2 Ppil6 BC048559
Nr2e1 Ostm1 Gm48670 Gm29245 Pam16l Mtres1 Gm5949 Gm35028 ENSMUSG00000098642 Gm47388 Gm22503 ENSMUSG00000077082 Gm26016 Gm35430 Gm48130 Gm48332 Gm18120 Sim1 Rfx6 Gm18513 ENSMUSG00000088322 Gm47622 ENSMUSG00000112376 Man1a Gm16998
Gm47968 ENSMUSG00000112825 ENSMUSG00000045048 Hsf2 4930467K11Rik Serinc1 Pkib Smpdl3a Ranbp2 Gm6494 Chst3 Sgpl1 Pbld2 Pbld1 Gm38063 Dnajc12 Lrrtm3 Gm19116 Jmjd1c Gm26359 Ado 4930563J15Rik Gm29774 Gm16212 Rhobtb1
Gm33979 Gm48021 Gm48022 ENSMUSG00000111999 ENSMUSG00000112414 ENSMUSG00000053830 ENSMUSG00000112168 Gm47098 ENSMUSG00000093548 ENSMUSG00000112686 Cabin1 Slc5a4b Lss Gm35721 Pfkl Pwp2 ENSMUSG00000112433 Or7c70 Or7a42 Or7a35 Vmn2r83 Madcam1 Mir6910 Tmem259 ENSMUSG00000095615
Abca7 Polr2e Fam174c Btbd2 Ap3d1 Mir1982 Eef2 Dapk3 Pip5k1c Tjp3 Cactin Mfsd12 AU041133 Gm1553 Uqcc6 ENSMUSG00000088270 1500009L16Rik ENSMUSG00000111699 Tcp11l2 Polr3b Mterf2 ENSMUSG00000098852 Prdm4 4930555G07Rik Igf1
Gm17980 Gm16235 Sycp3 Ano4 Ikbip Apaf1 ENSMUSG00000098664 ENSMUSG00000098526 Gm20757 Gm47993 Nedd1 Cdk17 Mir1931 Lta4h Mir331 Plxnc1 Gm48874 2310039L15Rik ENSMUSG00000112450 ENSMUSG00000096486 4930459C07Rik Btg1 Mir3966 Lum Gm8633
Gm48761 ENSMUSG00000055108 ENSMUSG00000111923 Dusp6 ENSMUSG00000112082 Gm34983 Mgat4c Gm47101 Nts Lrriq1 Gm47222 Gm25143 Gm47226 Gm25522 Gm48206 Gm15664 ENSMUSG00000088415 Gm48363 ENSMUSG00000108029 Gm19007 Gm18040 Gm29674 Otogl Ppp1r12a Gm23105
Gm47329 Gm47055 Gm22236 Csrp2 Zdhhc17 Gm25117 Gm28592 Gm47866 Gm20758 Glipr1 Gm48047 Gm47419 1700010J16Rik Gm47519 Tph2 ENSMUSG00000112513 Ptprr Gm49344 Cnot2 Gm32235 Mdm2 Cand1 Gm47024 ENSMUSG00000112243 Gm47027
Gm47026 Grip1os1 Helb Irak3 1700006J14Rik Gm16166 Lemd3 Tbk1 Xpot D930020B18Rik Srgap1 Gm48827 ENSMUSG00000111952 Gm36041 Avpr1a Gm47582 Gm36208 Gm22958 Gm18510 4930503E24Rik Mir378d Gm9111 Dctn2 R3hdm2 Zbtb39
Prim1 Timeless Cs Nabp2 Rpl41 Rab5b Or6c201 ENSMUSG00000084732 Or6c5 Or6c205 Or6c206 Or6c6b Or6c68 Or6c5b Or6o1-ps1 ENSMUSG00000076964 Or6c209 Or6c6c Or6c212 Or6c213 Or6c214 Or6c69c Or9r3 Or9k7 Neurod4
Patz1 Smtn ENSMUSG00000088250 Sec14l3 Mtmr3 Ap1b1 Mrps24 Polm Gm11401 H2az2 ENSMUSG00000083693 Cobl Gm37319 ENSMUSG00000083925 Gm37869 Gm28401 8430419K02Rik Gm12026 Gm12034 Lgalsl Gm12039 Gm12044 Rpl15-ps1 Gm12053 Commd1
Cct4 Fam161a ENSMUSG00000085665 Ahsa2 1700030C12Rik Gm47279 Selenok-ps1 Pus10 Pex13 ENSMUSG00000084769 Gm12066 ENSMUSG00000032889 ENSMUSG00000086725 Gm29237 Gm8098 Gm12103 Gm12105 4930524B15Rik Nprl3 Ubtd2 Tlx3 Gm12116 Gm12117 Gm12120 Slit3
ENSMUSG00000082087 Mat2b Gabra1 ENSMUSG00000084627 ENSMUSG00000085533 Pttg1 ENSMUSG00000045877 Clint1 Gm12165 Dppa1 Havcr1 Gm12175 Gm12178 Rack1 Gm25296 Trim41 Gm16170 Or2y1f Or2y17 Gm12189 Or2y16 Rasgef1c Hnrnph1 Zfp2 ENSMUSG00000072982
Hnrnpab Sar1b Aff4 Gm25930 Il4 Pdlim4 ENSMUSG00000060068 Gm12224 ENSMUSG00000084212 Lyrm7 G3bp1 ENSMUSG00000083657 Cnot8 Sh3bp5l Zfp672 Or2ak5 Gm12259 ENSMUSG00000106175 Or2aa1 Rai1 Slc47a1 Gm45605 Specc1 Cenpv Ubb
Snord49b Snord49a 2410006H16Rik ENSMUSG00000084020 Gm10428 Gm24151 Tekt3 ENSMUSG00000081600 Hs3st3b1 Cox10 ENSMUSG00000087497 Gm12294 Myocd Gm26128 Map2k4 Tmem220 Myh2 Dhrs7c Ccdc42 Myh10 Aurkb Gm12306 9130213A22Rik Aloxe3 ENSMUSG00000087003
Cntrob Trappc1 Kcnab3os Eif5a Slc16a11 Slc16a13 Bacc1 Med11 Pld2 Pfn1 Rpl23a-ps2 Mir6338 Mybbp1a Gm6733 Tax1bp3 Emc6 Or1e1c Or1e25 ENSMUSG00000082338 Or1e31 Zfp616 Or1a1b Gm28180 Hic1 ENSMUSG00000085088
Tlcd3a Abr Nsrp1 Mir423 Efcab5 Ssh2 ENSMUSG00000081451 Taok1 ENSMUSG00000077442 Flot2 Fam222b Nek8 Tlcd1 Rpl23a ENSMUSG00000065676 Gm11192 Gm11196 Nlk Omg Gm23293 ENSMUSG00000084969 Suz12 Zfp207 Ccl7 ENSMUSG00000111857
Slfn8 Taf15 ENSMUSG00000065307 Gm11430 Wfdc17 Tada2a Gm37391 Gm11439 Bcas3 Ints2 ENSMUSG00000088230 Med13 Mir21a Vmp1 Ptrh2 Ypel2 Gm22883 ENSMUSG00000096205 ENSMUSG00000098943 ENSMUSG00000105025 ENSMUSG00000098925 ENSMUSG00000105115 Dynll2 Msi2 C030037D09Rik
Gm11512 Cox11 Stxbp4 Gm11502 LOC108167922 Spag9 Ankrd40cl Ankrd40 Samd14 Gm11514 Fam117a ENSMUSG00000084856 ENSMUSG00000085578 4833417C18Rik Gm37179 Gm22423 Cbx1 ENSMUSG00000081249 Sp2 Scrn2 Mrpl10 Lrrc46 Kpnb1 Pcgf2 B230217C12Rik
Cdk12 ENSMUSG00000084457 Ormdl3 Thra Cdc6 Top2a Krt26 Krt10 Krtap3-2 Krtap3-1 Krtap4-1 Krtap4-7 Gm14186 Krtap4-16 Krtap9-20 Gm11561 Krtap17-1 Krt36 Nkiras2 Stat3 Mir6928 Ramp2 Coa3 Nbr1 Rdm1
ENSMUSG00000065767 Arl4d Dusp3 Mpp3 Mpp2 Lsm12 Ubtf Slc25a39 Gpatch8 ENSMUSG00000086283 Mir6931 Map3k14 ENSMUSG00000078635 Kansl1 Gm11661 Gm22000 Pecam1 Cep95 Ddx5 ENSMUSG00000085245 Pitpnc1 C330019F10Rik Mir6932 Gm11656 ENSMUSG00000064691
Amz2 Slc16a6 Gm11697 Abca9 Abca6 ENSMUSG00000087259 ENSMUSG00000078251 Cpsf4l Cdc42ep4 ENSMUSG00000085844 Fdxr Gm11703 Tmem94 Wbp2 Septin9 Cyth1 Timp2 Gm11747 Rbfox3 Cbx2 Ccdc40 Tbc1d16 Rnf213 Rptor 0610009L18Rik
Actg1 Myadml2 Aspscr1 Narf Zfp750 ENSMUSG00000077830 2900045O20Rik Itsn2 Wdcp Ubxn2a Klhl29 2810032G03Rik ENSMUSG00000112694 Pum2 Gm46323 Gm48792 Gm38407 Rad51ap2 Gm47807 Gm34637 Platr19 Mycn Gm48479 Gm48482 Gm48504
ENSMUSG00000113285 Gm48584 Gm18114 Gm36372 Rock2 Pdia6 Mir3066 Gm22748 Iah1 Gm48035 Mboat2 Kidins220 ENSMUSG00000113774 Sox11 Gm48904 Sntg2 ENSMUSG00000092653 Lamb1 Dus4l Cog5 Gm48809 Hbp1 Pik3cg Sypl1 4933406C10Rik
Atxn7l1 F730043M19Rik Twist1 Prps1l1 Ahr Gm29007 Gm48660 Gm18939 Gm47375 Gm47371 ENSMUSG00000113370 Gm47013 Gm47030 Gm47056 Pnpla8 Stxbp6 Gm48517 Gm48578 ENSMUSG00000111984 Gm25015 Gm48779 Rps11-ps4 G2e3 Ap4s1 Arhgap5
ENSMUSG00000064489 ENSMUSG00000064663 ENSMUSG00000112412 ENSMUSG00000088386 Mir1892 Sptssa ENSMUSG00000093322 ENSMUSG00000113392 Mettl28 Srp54a Ppp2r3c Prorp Nfkbia Aldoart2 Gm48655 Brms1l ENSMUSG00000086372 Ttc6 Clec14a Gm22673 Gm38172 Gm48366 ENSMUSG00000091396 Gm527 Mis18bp1
ENSMUSG00000113233 Gm25599 Gm47979 ENSMUSG00000065233 Gm17821 Gm47489 Gm19047 Gm31447 Lrr1 Klhdc2 Gm18030 Atl1 Map4k5 Gm19221 Gm47290 Gm48866 Arid4a 3110056K07Rik Timm9 2700049A03Rik Dact1 ENSMUSG00000114028 Daam1 Jkamp L3hypdh
Pcnx4 Mnat1 Dbpht2 Gm47689 Sgpp1 ENSMUSG00000112784 Mir5135 Sptb Gm35189 Gm48225 Gm48231 Gm17195 Rdh11 Zfp36l1 Actn1 Gm47766 Susd6 Gm47941 ENSMUSG00000049246 Adam4 S2bpcox16 Synj2bp Gm17191 ENSMUSG00000091947 Adam21
Gm16570 Rbm25 Gm47748 Gm3791 ENSMUSG00000113475 Mideas Entpd5 Rnf113a2 Gm38355 Gm46369 Acyp1 Zc2hc1c Fos Angel1 Irf2bpl Cipc Zdhhc22 Sptlc2 Slirp ENSMUSG00000079036 ENSMUSG00000112943 Gm18615 Gm18631 ENSMUSG00000113583 ENSMUSG00000084566
5430427M07Rik Tshr Cep128 ENSMUSG00000086689 Gm8378 Gm47984 ENSMUSG00000064972 Flrt2 Gm48014 Gm47397 Gm2398 ENSMUSG00000112004 Gm47372 Nrde2 Gm36756 Ccdc88c ENSMUSG00000114113 Ppp4r3a D130020L05Rik ENSMUSG00000113178 ENSMUSG00000064424 Tc2n Lgmn Lyset Moap1
Ifi27 Ppp4r4 Bdkrb1 Gskip Vrk1 Wdr25 Meg3 ENSMUSG00000098990 Mir1906-1 ENSMUSG00000098617 Mir370 ENSMUSG00000088294 ENSMUSG00000087885 Gm24895 ENSMUSG00000099132 Gm37899 Gm23787 Mir411 Mir379 Mir299b Mir299a ENSMUSG00000112940 Gm34785 Ppp2r5c Gm19605
Zfp839 Gm48248 Ppp1r13b 5033406O09Rik Atp5mj Rd3l Tmem179 Ighv5-2 Gm54608 ENSMUSG00000095866 ENSMUSG00000103262 Gm37976 Ighv7-1 Ighv7-2 Ighv7-3 Ighv10-2 Ighv1-12 ENSMUSG00000076695 Ighv1-68 Ighv1-84 ENSMUSG00000099907 Mir153 Sp4 D230030E09Rik ENSMUSG00000113546
Abcb5 Itgb8 Gdi2 Gm47695 Net1 Gm47813 Gm47853 Gm47905 Akr1c19 Gm9973 ENSMUSG00000113717 Gm47507 Gm8725 Gm48251 Rpl10a-ps2 Gm48650 Gm48825 Gm48889 Gm47411 Gm47322 Gm48527 Gm18263 ENSMUSG00000113908 Gm7046 ENSMUSG00000077802
